neuron projection cytoplasm
Homo sapiens, Harmonizome dataset GO Cellular Component Annotations 2023

Link: http://amigo.geneontology.org/amigo/term/GO:0120111
Set type: cellular component
Association: gene-cellular component associations from curated gene annotations
Measurement: association by literature curation

Genes (11):
CDKL5, DLG4, EIF4EBP2, FMR1, GRIK3, HIP1R, LRRK2, MAP2, SOD1, UHMK1, ZC3H14
